Organism: Homo sapiens
Source: Harmonizome dataset CTD Gene-Chemical Interactions
Set type: chemical
Association: gene-chemical associations by manual literature curation
Measurement: association by literature curation

Genes (7):
CYP3A4, ABCB11, CACNA1F, CACNA1E, FGF2, REN, STAR

Gene set: Isradipine
Link: http://ctdbase.org/detail.go?type=chem&acc=D017275
